Organism: Danio rerio
Source: Alliance of Genome Resources disease annotations
Evidence codes: IEA electronic annotation

Associated genes (1):
- nod2 (nucleotide-binding oligomerization domain containing 2): implicated via orthology, IEA based on NOD2 (Hsa)

Disease: PFAPA syndrome
An autoimmune disease that is characterized by recurrent febrile episodes associated with aphthous stomatitis, pharyngitis and cervical adenitis.
Identifier: DOID:0081451
Synonyms: Marshall syndrome with periodic fever; periodic fever and aphthous stomatitis with pharyngitis and cervical adenitis; Periodic fever and aphthous stomatitis with pharyngitis and cervical adenitis syndrome; Periodic fever and aphthous stomatitis with pharyngitis and cervical lymphadenitis syndrome; periodic fever, aphthous stomatitis, pharyngitis and adenitis; periodic fever-aphtous stomatitis-pharyngitis-adenopathy syndrome
Parent terms: is a autoimmune disease; is a Fever; is a Hereditary Autoinflammatory Diseases
